Organism: Sus scrofa
Source: Gene Ontology annotations
Aspect: molecular function
Evidence codes: IBA biological aspect of ancestor; IEA electronic annotation

Genes annotated directly (1):
- FKRP (fukutin related protein): enables, IBA; IEA

Genes annotated directly: enables, IEA (11):
- SGMS2 (sphingomyelin synthase 2)
- SGMS1 (sphingomyelin synthase 1)
- SAMD8 (sterile alpha motif domain containing 8)
- SELENOI (selenoprotein I)
- CDIPT (CDP-diacylglycerol--inositol 3-phosphatidyltransferase)
- DPAGT1 (dolichyl-phosphate N-acetylglucosaminephosphotransferase 1)
- CRLS1 (cardiolipin synthase 1)
- CHPT1 (choline phosphotransferase 1)
- FKTN (fukutin)
- CEPT1 (choline/ethanolamine phosphotransferase 1)
- A0A287BAI0

Further genes annotated to more specific terms (8):
- AASDHPPT (aminoadipate-semialdehyde dehydrogenase-phosphopantetheinyl transferase)
- GNPTAB (N-acetylglucosamine-1-phosphate transferase subunits alpha and beta)
- PGS1 (phosphatidylglycerophosphate synthase 1)
- PIGG (phosphatidylinositol glycan anchor biosynthesis class G)
- PIGN (phosphatidylinositol glycan anchor biosynthesis class N)
- PIGO (phosphatidylinositol glycan anchor biosynthesis class O)
- PTDSS1 (phosphatidylserine synthase 1)
- PTDSS2 (phosphatidylserine synthase 2)

GO term: phosphotransferase activity, for other substituted phosphate groups
Catalysis of the transfer of a substituted phosphate group, other than diphosphate or nucleotidyl residues, from one compound (donor) to a another (acceptor).
Identifier: GO:0016780
Parent terms: is a transferase activity, transferring phosphorus-containing groups
Child terms with annotated genes: ceramide phosphoethanolamine synthase activity (3); UDP-N-acetylglucosamine-dolichyl-phosphate N-acetylglucosaminephosphotransferase activity (1); UDP-N-acetylglucosamine-lysosomal-enzyme N-acetylglucosaminephosphotransferase activity (2); holo-[acyl-carrier-protein] synthase activity (1); CDP-alcohol phosphatidyltransferase activity (6); phosphatidyltransferase activity (1); sphingomyelin synthase activity (3); 1-alkenyl-2-acylglycerol choline phosphotransferase activity (1); ceramide cholinephosphotransferase activity (3); mannose-ethanolamine phosphotransferase activity (3); L-serine-phosphatidylethanolamine phosphatidyltransferase activity (2); L-serine-phosphatidylcholine phosphatidyltransferase activity (1)
